Organism: Mus musculus
Source: miEAA, GO Annotations indirect mature

microRNAs (25):
- mmu-miR-1192
- mmu-miR-125b-5p
- mmu-miR-136-5p
- mmu-miR-155-5p
- mmu-miR-15a-5p
- mmu-miR-182-5p
- mmu-miR-24-3p
- mmu-miR-297b-3p
- mmu-miR-329-3p
- mmu-miR-340-5p
- mmu-miR-34a-5p
- mmu-miR-362-3p
- mmu-miR-378a-3p
- mmu-miR-466a-3p
- mmu-miR-466d-3p
- mmu-miR-466e-3p
- mmu-miR-466f-3p
- mmu-miR-466i-3p
- mmu-miR-466n-3p
- mmu-miR-467f
- mmu-miR-467g
- mmu-miR-495-3p
- mmu-miR-669m-3p
- mmu-miR-690
- mmu-miR-9-5p

microRNA set: outer ear morphogenesis (GO:0042473)
